Nocardia iowensis: curated Gene Ontology annotations
Source: UniProt-GOA
Evidence codes: EXP inferred from experiment

aryl-aldehyde dehydrogenase (NADP+) activity (molecular function, GO:0047683)
- car (Carboxylic acid reductase): enables, EXP PMID:17102130
